GO term: succinyl-CoA pathway
Species: Homo sapiens
Database: Gene Ontology annotations
Description: The chemical reactions that utilize succinyl-CoA in the synthesis of protoporphyrin IX.
Identifier: GO:0006781
Synonyms: biosynthesis of protoporphyrin IX via succinyl CoA; biosynthesis of protoporphyrin IX via succinyl-CoA; biosynthetic process of protoporphyrin IX via succinyl CoA; biosynthetic process of protoporphyrin IX via succinyl-CoA; succinyl CoA pathway
Parent terms: is a succinyl-CoA metabolic process; is a porphyrin-containing compound biosynthetic process; part of uroporphyrinogen III biosynthetic process
Aspect: biological process
Evidence codes: NAS non-traceable author statement

Genes annotated directly (1):
- SUCLA2 (succinate-CoA ligase ADP-forming subunit beta): involved in, NAS PMID:10727444
